Disease: Brachytelephalangic chondrodysplasia punctata
Species: Homo sapiens
Database: Orphanet rare diseases and associated genes
Description: Brachytelephalangic chondrodysplasia punctata (BCDP) is a form of non-rhizomelic chondrodysplasia punctata, a primary bone dysplasia, characterized by hypoplasia of the distal phalanges of the fingers, nasal hypoplasia, epiphyseal stippling appearing in the first year of life, as well as mild and non-rhizomelic shortness of the long bones.
Identifier: ORPHA:79345
Parent terms: is a Non-rhizomelic chondrodysplasia punctata; is a Other metabolic disease

Associated genes (1):
- ARSL (arylsulfatase L): disease-causing germline mutation(s), PMID:20301713
